Organism: Xenopus laevis
Source: Alliance of Genome Resources disease annotations
Evidence codes: IEA electronic annotation

Associated genes (2):
- ccdc50.L (coiled-coil domain containing 50 L homeolog): implicated via orthology, IEA based on CCDC50 (Hsa)
- ccdc50.S (coiled-coil domain containing 50 S homeolog): implicated via orthology, IEA based on CCDC50 (Hsa)

Disease: autosomal dominant nonsyndromic deafness 44
An autosomal dominant nonsyndromic deafness that is characterized postlingual onset with low to mild frequency progressive hearing loss and has material basis in mutation in the CCDC50 gene on chromosome 3q28.
Identifier: DOID:0110569
Synonyms: autosomal dominant deafness 44; AUTOSOMAL DOMINANT NONSYNDROMIC HEARING LOSS 44; CCDC50-RELATED CONDITION; DFNA44
Parent terms: is a autosomal dominant nonsyndromic deafness
